Organism: Mus musculus (genes given as human orthologs)
Source: Harmonizome dataset MPO Gene-Phenotype Associations
Set type: phenotype
Association: gene-phenotype associations from phenotyping studies of knockout mice
Measurement: association by various assays depending on phenotype

Genes (26):
EPHA3, ADIPOQ, NOS3, TLR4, CAV1, SIRT1, BLOC1S6, PTGER4, SSTR4, INPP5D, E2F3, TIE1, DUSP1, TIMP3, ZFAND5, BAG3, NTF3, CD14, HEY2, CHD2, PECAM1, IL17RA, AHR, ATP2A2, PRDX6,
IGHMBP2

Set: pulmonary edema
Link: http://www.informatics.jax.org/searches/Phat.cgi?id=MP:0003828
